GO term: respiratory chain complex IV assembly
Species: Saccharomyces cerevisiae S288C
Database: Gene Ontology annotations
Description: The aggregation, arrangement and bonding together of a set of components to form respiratory chain complex IV (also known as cytochrome c oxidase), the terminal member of the respiratory chain of the mitochondrion and some aerobic bacteria. Cytochrome c oxidases are multi-subunit enzymes containing from 13 subunits in the mammalian mitochondrial form to 3-4 subunits in the bacterial forms.
Identifier: GO:0008535
Synonyms: cytochrome c oxidase complex assembly
Parent terms: is a cytochrome complex assembly
Child terms with annotated genes: mitochondrial respiratory chain complex IV assembly (34)
Aspect: biological process
Evidence codes: IDA direct assay; IEA electronic annotation; ISS sequence or structural similarity

Genes annotated directly (4):
- SCO1 (Cu-binding protein SCO1): involved in, IEA
- SCO2 (putative thioredoxin peroxidase SCO2): involved in, IEA
- COA6 (Coa6p): involved in, IDA PMID:25959673; ISS
- COX19 (Cox19p): involved in, IDA PMID:25926683

Further genes annotated to more specific terms (30):
CMC1 CMC2 COA1 COA2 COA3 COA4 COI1 COX11 COX12 COX14 COX16 COX17 COX18 COX20 COX23 COX4 FMP32 MRP7 MRPL35 MSS51 PET100 PET111 PET117 PET122 PET191
PET309 RCF1 RCF2 SHY1 SSC1
